chr17 17830188 17830879
Mus musculus, miEAA, miRBase Cluster precursor

microRNAs (3):
mmu-let-7e, mmu-mir-125a, mmu-mir-99b
